# protein kinase c-activating g-protein coupled receptor signaling pathway

Organism: Homo sapiens
Source: Harmonizome dataset GO Biological Process Annotations 2015
Set type: biological process

The series of molecular signals generated as a consequence of a G-protein coupled receptor binding to its physiological ligand, where the pathway proceeds with activation of protein kinase C (PKC). PKC is activated by second messengers including diacylglycerol (DAG). (Gene Ontology, GO_0007205)

Genes (37):
AGK, AZU1, BDKRB1, CCK, CERK, CERKL, CHRM1, CISH, DGKA, DGKB, DGKD, DGKE, DGKG, DGKH, DGKI, DGKK, DGKQ, DGKZ, EDN1, EDNRA, F2R, GAP43, GRM1, GRM5, HCRT,
HTR1B, HTR2B, IL2, LRP1, MS4A2, PARD3, PICK1, PLCE1, PLPP1, PRKD3, SPHK1, SPHK2

Link: http://amigo.geneontology.org/amigo/term/GO:0007205
